Zinc fingers CW-type (ZCW)
Homo sapiens, HGNC gene groups

These genes encode proteins with a CW-type zinc finger motif, named for its conserved cysteine and tryptophan residues. It is predicted to be a highly specialised mononuclear four-cysteine (C4) zinc finger that plays a role in DNA binding and/or promoting protein-protein interactions in complicated eukaryotic processes including chromatin methylation status and early embryonic development. The domain is found exclusively in vertebrates, vertebrate-infecting parasites and higher plants. References: PMID:14607086.

Identifier: HGNC group 96
Parent terms: subgroup of Zinc fingers

Members (7):
MORC3 ZCWPW2 ZCWPW1 MORC4 MORC2 MORC1 KDM1B
